Gene set: GOBP_POSITIVE_REGULATION_OF_WNT_PROTEIN_SECRETION
Species: Mus musculus
Database: MSigDB 2026.2.Mm, GO biological process
Description: positive regulation of Wnt protein secretion
Exact source: GO:0061357

Members (5):
Tmem181a, Tmem132a, Vps35, Wls, Ptpn23
